Organism: Drosophila melanogaster
Source: Gene Ontology annotations
Aspect: biological process
Evidence codes: IMP mutant phenotype

Genes annotated directly (5):
- Egfr (Epidermal growth factor receptor): involved in, IMP PMID:20463031
- Ras85D (Ras oncogene at 85D): involved in, IMP PMID:20463031
- rho (rhomboid): involved in, IMP PMID:20463031
- S (Star): involved in, IMP PMID:20463031
- spi (spitz): involved in, IMP PMID:20463031

Further genes annotated to more specific terms (1):
- Sara (Smad anchor for receptor activation)

GO term: stem cell fate commitment
The process in which the developmental fate of a cell becomes restricted such that it will develop into a stem cell.
Identifier: GO:0048865
Parent terms: is a cell fate commitment; part of stem cell differentiation
Child terms with annotated genes: stem cell fate determination (1)
